Organism: Rattus norvegicus
Source: Gene Ontology annotations
Aspect: biological process
Evidence codes: IMP mutant phenotype; ISO sequence orthology

Genes annotated directly (1):
- Grb14 (growth factor receptor bound protein 14): involved in, IMP PMID:14623073

Genes annotated directly: involved in, ISO (6):
Ccnb1, Ccnb2, Fzr1, Gpr3, Prkaca, Wee2

GO term: negative regulation of meiotic cell cycle process involved in oocyte maturation
Any process that stops, prevents or reduces the frequency, rate or extent of meiotic cell cycle process involved in oocyte maturation.
Identifier: GO:1904145
Synonyms: down regulation of meiotic cell cycle process involved in oocyte maturation; down-regulation of meiotic cell cycle process involved in oocyte maturation; downregulation of meiotic cell cycle process involved in oocyte maturation
Parent terms: is a negative regulation of cell cycle process; is a negative regulation of meiotic cell cycle; is a negative regulation of oocyte maturation; is a regulation of meiotic cell cycle process involved in oocyte maturation
Regulates: negatively regulates meiotic cell cycle process involved in oocyte maturation
